# 15808516-Table2

Organism: Homo sapiens
Source: Harmonizome dataset GeneSigDB Published Gene Signatures
Set type: PubMedID
Association: gene-PubMedID associations by PubMedID of publication reporting gene signature
Measurement: association by data aggregation

Genes (26):
- THRB (thyroid hormone receptor beta)
- GRIK3 (glutamate ionotropic receptor kainate type subunit 3)
- CHRNB2 (cholinergic receptor nicotinic beta 2 subunit)
- FSHR (follicle stimulating hormone receptor)
- AVPR1A (arginine vasopressin receptor 1A)
- GRPR (gastrin releasing peptide receptor)
- SLC12A1 (solute carrier family 12 member 1)
- GRIA2 (glutamate ionotropic receptor AMPA type subunit 2)
- HTR1F (5-hydroxytryptamine receptor 1F)
- HTR5BP (5-hydroxytryptamine receptor 5B, pseudogene)
- SSTR2 (somatostatin receptor 2)
- GABRG2 (gamma-aminobutyric acid type A receptor subunit gamma2)
- HTR5A (5-hydroxytryptamine receptor 5A)
- GABRB2 (gamma-aminobutyric acid type A receptor subunit beta2)
- SLC1A2 (solute carrier family 1 member 2)
- NR3C1 (nuclear receptor subfamily 3 group C member 1)
- NR3C2 (nuclear receptor subfamily 3 group C member 2)
- TSHR (thyroid stimulating hormone receptor)
- CLCN5 (Cl-/H+ antiporter 5)
- CCKAR (cholecystokinin A receptor)
- SSTR3 (somatostatin receptor 3)
- GABRR1 (gamma-aminobutyric acid type A receptor subunit rho1)
- SLC6A12 (solute carrier family 6 member 12)
- CNR1 (cannabinoid receptor 1)
- SV2B (synaptic vesicle glycoprotein 2B)
- CSF3 (colony stimulating factor 3)

Study: PMID:15808516
Link: http://genesigdb.org/genesigdb/signaturedetail.jsp?signatureId=15808516-Table2
